Phenotype: primordial germ cell migration
Species: Danio rerio
Database: ZFIN single-gene phenotypes, by affected structure or process
Description: The orderly movement of a cell specialized to produce haploid gametes through the embryo from its site of production to the place where the gonads will form.
Identifier: GO:0008354
Synonyms: embryonic germ cell migration
Parent terms: is a cell migration; part of gamete generation
Aspect: biological process

Genes whose perturbation gives this phenotype (15):
- kdm6a (lysine demethylase 6A): (disrupted) WT + MO1-kdm6a ZDB-PUB-130211-18
- arrb2a (arrestin, beta 2a): (decreased process quality) AB + MO1-arrb2a + MO2-arrb2a ZDB-PUB-120718-26
- arrb2b (arrestin, beta 2b): (decreased process quality) AB + MO2-arrb2b + MO3-arrb2b ZDB-PUB-120718-26
- igf1rb (insulin like growth factor 1b receptor): (disrupted) WT + MO1-igf1rb + MO2-igf1rb ZDB-PUB-070330-12
- ackr3b (atypical chemokine receptor 3b): (process quality) WT + MO3-ackr3b ZDB-PUB-080309-8; (process quality) er1Tg + MO3-ackr3b ZDB-PUB-080309-8
- cftr (CF transmembrane conductance regulator): (decreased occurrence) cftr<scu101/scu101> (AB) ZDB-PUB-180624-4
- pum3 (pumilio RNA-binding family member 3): (cellular spatiotemporal quality) WT + MO1-pum3 ZDB-PUB-090330-9
- prmt5 (protein arginine methyltransferase 5): (disrupted) prmt5<ihb1994/ihb1994> (AB) ZDB-PUB-190920-3
- cxcr4b (C-X-C motif chemokine receptor 4b): (process quality) WT + MO1-cxcr4b + MO3-cxcr4b ZDB-PUB-080309-8
- nanos3 (nanos homolog 3): (disrupted) WT + MO1-nanos3 ZDB-PUB-011109-1
- kdm6al (lysine (K)-specific demethylase 6A, like): (disrupted) WT + MO2-kdm6al ZDB-PUB-130211-18
- ca15b (carbonic anhydrase 15b): (decreased occurrence) er1Tg + MO1-ca15b ZDB-PUB-150407-4; (process quality) WT + MO1-ca15b ZDB-PUB-150407-4
- rgs14a (regulator of G protein signaling 14a): (premature) er1Tg + MO1-rgs14a ZDB-PUB-140723-6
- dnd1 (DND microRNA-mediated repression inhibitor 1): (disrupted) pu5Tg + MO1-dnd1 ZDB-PUB-151030-11
- hsp90aa1.2 (heat shock protein 90 alpha family class A member 1, tandem duplicate 2): (decreased occurrence) hsp90aa1.2<mu10/mu10> (AB) ZDB-PUB-180227-1; (decreased occurrence) hsp90aa1.2<mu11/mu11> (AB) ZDB-PUB-180227-1; (decreased occurrence) hsp90aa1.2<mu9/mu9> (AB) ZDB-PUB-180227-1
